Stat2
Mus musculus, miEAA, TransmiR Transcription factors precursor

microRNAs (179):
mmu-let-7g, mmu-mir-101a, mmu-mir-101c, mmu-mir-12180, mmu-mir-12185, mmu-mir-12188, mmu-mir-12191, mmu-mir-12192, mmu-mir-12197, mmu-mir-125b-2, mmu-mir-1291, mmu-mir-1306, mmu-mir-142a, mmu-mir-148b, mmu-mir-151, mmu-mir-155, mmu-mir-15b, mmu-mir-16-2, mmu-mir-1839, mmu-mir-186, mmu-mir-1892, mmu-mir-1893, mmu-mir-1894, mmu-mir-191, mmu-mir-1929,
mmu-mir-1930, mmu-mir-1934, mmu-mir-1938, mmu-mir-1943, mmu-mir-1945, mmu-mir-1948, mmu-mir-1949, mmu-mir-1958, mmu-mir-1960, mmu-mir-1970b, mmu-mir-1970c, mmu-mir-1982, mmu-mir-207, mmu-mir-210, mmu-mir-23b, mmu-mir-24-1, mmu-mir-27b, mmu-mir-3061, mmu-mir-3062, mmu-mir-3064, mmu-mir-3066, mmu-mir-3068, mmu-mir-3076, mmu-mir-3077, mmu-mir-3084-1,
mmu-mir-3084-2, mmu-mir-3091, mmu-mir-3094, mmu-mir-3098, mmu-mir-30c-1, mmu-mir-30e, mmu-mir-324, mmu-mir-339, mmu-mir-3473d, mmu-mir-3473e, mmu-mir-3473g, mmu-mir-3535, mmu-mir-3569, mmu-mir-3618, mmu-mir-423, mmu-mir-425, mmu-mir-491, mmu-mir-497b, mmu-mir-5104, mmu-mir-5116, mmu-mir-5121, mmu-mir-5122, mmu-mir-5129, mmu-mir-5133, mmu-mir-5136,
mmu-mir-5615-1, mmu-mir-5618, mmu-mir-5627, mmu-mir-5710, mmu-mir-6236, mmu-mir-6371, mmu-mir-6399, mmu-mir-6418, mmu-mir-6516, mmu-mir-677, mmu-mir-686, mmu-mir-688, mmu-mir-6897, mmu-mir-6898, mmu-mir-6899, mmu-mir-6900, mmu-mir-6905, mmu-mir-6907, mmu-mir-6910, mmu-mir-6913, mmu-mir-6916, mmu-mir-692-1, mmu-mir-6926, mmu-mir-6928, mmu-mir-693,
mmu-mir-6930, mmu-mir-6931, mmu-mir-6933, mmu-mir-6946, mmu-mir-6951, mmu-mir-6952, mmu-mir-6953, mmu-mir-6955, mmu-mir-6966, mmu-mir-6967-1, mmu-mir-6967-2, mmu-mir-697, mmu-mir-6970, mmu-mir-6971, mmu-mir-6972, mmu-mir-6975, mmu-mir-6979, mmu-mir-6984, mmu-mir-6986, mmu-mir-6988, mmu-mir-6997, mmu-mir-6998, mmu-mir-7002, mmu-mir-7012, mmu-mir-7021,
mmu-mir-7024, mmu-mir-7026, mmu-mir-7027, mmu-mir-7029, mmu-mir-7033, mmu-mir-7037, mmu-mir-7038, mmu-mir-7045, mmu-mir-7052, mmu-mir-7054, mmu-mir-706, mmu-mir-7064, mmu-mir-7065, mmu-mir-7067, mmu-mir-7068, mmu-mir-7069, mmu-mir-7070, mmu-mir-7071, mmu-mir-7073, mmu-mir-7075, mmu-mir-7079, mmu-mir-7081, mmu-mir-7082, mmu-mir-7084, mmu-mir-7085,
mmu-mir-7090, mmu-mir-7116, mmu-mir-719, mmu-mir-7219, mmu-mir-7237, mmu-mir-744, mmu-mir-761, mmu-mir-7647, mmu-mir-7648, mmu-mir-7650, mmu-mir-7652, mmu-mir-7658, mmu-mir-7661, mmu-mir-7663, mmu-mir-7670, mmu-mir-7671, mmu-mir-7674, mmu-mir-7675, mmu-mir-7679, mmu-mir-7682, mmu-mir-7683, mmu-mir-7a-1, mmu-mir-8092, mmu-mir-8094, mmu-mir-8097,
mmu-mir-8099-1, mmu-mir-8114, mmu-mir-8115, mmu-mir-877
